Gene list: citric acid CTD 00007282
Species: Homo sapiens
Database: Enrichr library DSigDB
Set type: genes related to a drug: targets, kinase assay hits, perturbation signatures and literature links
Resource: http://tanlab.ucdenver.edu/DSigDB/DSigDBv1.0/

Genes (22):
- ABHD5 (abhydrolase domain containing 5, lysophosphatidic acid acyltransferase)
- ACO2 (aconitase 2)
- ALDH1A1 (aldehyde dehydrogenase 1 family member A1)
- BAX (BCL2 associated X, apoptosis regulator)
- BCL2 (BCL2 apoptosis regulator)
- BCL2L1 (BCL2 like 1)
- CASP12 (caspase 12 (gene/pseudogene))
- CASP3 (caspase 3)
- CDKN1A (cyclin dependent kinase inhibitor 1A)
- GLUD1 (glutamate dehydrogenase 1)
- HNF4A (hepatocyte nuclear factor 4 alpha)
- KDM4A (lysine demethylase 4A)
- KLK5 (kallikrein related peptidase 5)
- MUC5AC (mucin 5AC, oligomeric mucus/gel-forming)
- NFE2L2 (NFE2 like bZIP transcription factor 2)
- PLIN1 (perilipin 1)
- PLIN5 (perilipin 5)
- SLC13A2 (solute carrier family 13 member 2)
- TERT (telomerase reverse transcriptase)
- TF (transferrin)
- TRPV1 (transient receptor potential cation channel subfamily V member 1)
- VEGFA (vascular endothelial growth factor A)
